microRNA set: chondrocyte differentiation (GO:0002062)
Species: Rattus norvegicus
Database: miEAA, GO Annotations indirect mature

microRNAs (16):
rno-let-7d-3p, rno-miR-101a-3p, rno-miR-106b-5p, rno-miR-133a-3p, rno-miR-133b-3p, rno-miR-200a-3p, rno-miR-206-3p, rno-miR-214-3p, rno-miR-24-3p, rno-miR-26b-5p, rno-miR-29b-3p, rno-miR-30c-5p, rno-miR-350, rno-miR-433-3p, rno-miR-503-5p, rno-miR-93-5p
